# pyridoxamine

Organism: Homo sapiens
Source: DSigDB
Evidence: text mining of abstracts

Genes named with it (2):
- DIANPH: PMID 24555907, 21763683, 24608443, 23599705, 22578309, 22578309
- PDXK (pyridoxal kinase): PMID 24699755, 24601602, 21182989, 22857512, 22196487, 23342087
